PNEUMOTHORAX, PRIMARY SPONTANEOUS
Homo sapiens, Enrichr library DisGeNET

Set type: genes associated with a disease
Resource: https://www.disgenet.org

Genes (14):
NF1P1 TIMP2 MMP9 MAPT HIF1A HMOX1 NFE2L2 TIMP4 FLCN TIMP3 MMP7 GABPA LRRK2 DCTN1
